HMGN3 (high mobility group nucleosomal binding domain 3) (part 3 of 3)
Homo sapiens, TFLink, small- and large-scale evidence

Targets, continued:
RASGEF1A, RASGEF1C, RASGRP2, RASIP1, RASL11A, RASL11B, RASL12, RASSF1, RASSF4, RASSF5, RASSF6, RASSF7, RASSF8, RAVER1, RAVER2, RB1, RBAK, RBBP4, RBBP7, RBBP8NL, RBBP9, RBFA, RBFOX2, RBIS, RBKS,
RBL1, RBL2, RBM10, RBM12, RBM12B, RBM14, RBM15, RBM15B, RBM17, RBM18, RBM19, RBM20, RBM25, RBM27, RBM28, RBM33, RBM38, RBM4, RBM43, RBM45, RBM48, RBM4B, RBM6, RBM7, RBMX,
RBMX2, RBPJ, RBPJL, RBPMS, RBSN, RBX1, RC3H1, RCAN1, RCAN3, RCC1, RCC2, RCCD1, RCL1, RCN2, RCN3, RCOR1, RCOR2, RCOR3, RCSD1, RDH10, RDH13, RDX, RECK, RECQL4, REEP2,
REEP4, REEP5, REEP6, REL, RELA, RELB, RELL1, RELL2, RELN, RELT, RENBP, REPIN1, REPS1, RER1, RERE, RERG, RESF1, REST, RETREG2, RETSAT, REV1, REV3L, REX1BD, REXO1, REXO2,
REXO4, RFC1, RFC2, RFESD, RFFL, RFK, RFLNA, RFNG, RFT1, RFWD3, RFX1, RFX2, RFX3, RFX5, RFX7, RFXANK, RFXAP, RGCC, RGL1, RGL2, RGL3, RGP1, RGS10, RGS12, RGS14,
RGS16, RGS19, RGS2, RGS5, RGS9, RGS9BP, RHBDD1, RHBDD2, RHBDF1, RHBDF2, RHBDL1, RHCE, RHEB, RHEBL1, RHOA, RHOB, RHOBTB2, RHOBTB3, RHOC, RHOF, RHOG, RHOQ, RHOT1, RHOT2, RHOV,
RHPN1, RIBC1, RIC1, RIC8A, RIC8B, RICTOR, RIDA, RIF1, RILP, RILPL1, RILPL2, RIMOC1, RIMS3, RING1, RINT1, RIOX1, RIOX2, RIPK1, RIPK2, RIPOR3, RIT1, RITA1, RLF, RLIG1, RLIM,
RMC1, RMDN1, RMDN2, RMDN3, RMI1, RMI2, RMND1, RMND5A, RMND5B, RMP64, RNASE4, RNASEH1, RNASEH2A, RNASEH2B, RNASEK, RNASEK-C17orf49, RNASET2, RNF10, RNF103, RNF11, RNF113A, RNF114, RNF115, RNF122, RNF123,
RNF126, RNF130, RNF138, RNF139, RNF14, RNF141, RNF144A, RNF145, RNF146, RNF149, RNF150, RNF151, RNF152, RNF157, RNF166, RNF167, RNF168, RNF170, RNF182, RNF187, RNF19A, RNF19B, RNF2, RNF207, RNF208,
RNF213, RNF214, RNF215, RNF216, RNF217, RNF220, RNF225, RNF227, RNF24, RNF34, RNF38, RNF40, RNF43, RNF44, RNF6, RNF7, RNF8, RNFT1, RNFT2, RNGTT, RNH1, RNMT, RNPEP, RNPEPL1, RNPS1,
RO60, ROCK1, ROGDI, ROMO1, ROPN1L, ROR2, RP2, RP9, RPA3, RPAIN, RPAP1, RPAP2, RPAP3, RPF2, RPGR, RPH3AL, RPIA, RPL10, RPL10A, RPL12, RPL13, RPL13A, RPL15, RPL17, RPL17-C18orf32,
RPL18, RPL18A, RPL21, RPL22, RPL23A, RPL26, RPL27A, RPL28, RPL35, RPL36AL, RPL37, RPL37A, RPL39L, RPL3L, RPL5, RPL6, RPL7A, RPL8, RPL9, RPLP2, RPN1, RPP14, RPP21, RPP25L, RPRD1A,
RPRM, RPS10, RPS10-NUDT3, RPS14, RPS15, RPS15A, RPS16, RPS17, RPS18, RPS19BP1, RPS2, RPS20, RPS21, RPS24, RPS25, RPS27A, RPS28, RPS3, RPS3A, RPS6KA1, RPS6KA3, RPS6KA4, RPS6KA5, RPS6KB2, RPS6KC1,
RPS6KL1, RPUSD1, RPUSD2, RPUSD4, RRAGA, RRAGC, RRAS, RRBP1, RREB1, RRM2, RRM2B, RRN3, RRP1, RRP12, RRP15, RRP1B, RRP36, RRP8, RRP9, RRS1, RSAD1, RSAD2, RSBN1, RSBN1L, RSPH1,
RSPH14, RSPH3, RSRC1, RSRP1, RTBDN, RTEL1, RTEL1-TNFRSF6B, RTF2, RTKN, RTKN2, RTL10, RTL8A, RTL8C, RTN2, RTN3, RTN4, RTN4IP1, RTN4R, RTRAF, RTTN, RUBCN, RUFY1, RUFY2, RUNDC1, RUNDC3A,
RUNX1, RUNX1T1, RUNX3, RUSC1, RUSC2, RUVBL1, RUVBL2, RWDD1, RWDD2A, RWDD3, RWDD4, RXYLT1, RYBP, RYK, S100A11, S100A16, S100A2, S100PBP, S100Z, S1PR2, SAAL1, SAC3D1, SACK1A, SACK1D, SACK1E,
SACK1G, SACK1H, SACS, SAE1, SAFB, SAMD10, SAMD11, SAMD13, SAMD15, SAMD3, SAMD4A, SAMD4B, SAMD5, SAMD8, SAMHD1, SAMM50, SAMTOR, SANBR, SAP130, SAP18, SAP25, SAP30, SAP30L, SAPCD2, SAR1A,
SAR1B, SARAF, SARS1, SARS2, SART1, SART3, SAT1, SATB2, SAV1, SAXO1, SAXO2, SAXO6, SAYSD1, SBDS, SBF1, SBF2, SBNO1, SBNO2, SCAF1, SCAF11, SCAF4, SCAF8, SCAI, SCAMP1, SCAMP2,
SCAMP3, SCAMP4, SCAMP5, SCAND1, SCAND3, SCAPER, SCARB1, SCARB2, SCCPDH, SCD, SCFD1, SCG3, SCG5, SCLT1, SCLY, SCMH1, SCML2, SCN1B, SCN4A, SCN5A, SCN9A, SCNN1A, SCO2, SCRIB, SCRN2,
SCRN3, SCRT1, SDC1, SDC3, SDC4, SDCBP, SDCCAG8, SDE2, SDF2, SDF2L1, SDF4, SDHA, SDHAF1, SDHAF2, SDHAF4, SDHB, SDHC, SDHD, SDSL, SEC11C, SEC13, SEC14L1, SEC14L5, SEC16A, SEC22A,
SEC22C, SEC24A, SEC24B, SEC31A, SEC61A1, SEC61A2, SEC61B, SEC62, SEC63, SECISBP2, SECISBP2L, SEL1L, SEL1L3, SELENOF, SELENOH, SELENOM, SELENON, SELENOO, SELENOS, SELENOV, SELENOW, SEMA3C, SEMA4B, SEMA4F, SEMA6C,
SEMA7A, SENP1, SENP3, SENP3-EIF4A1, SENP5, SENP6, SEPHS1, SEPTIN1, SEPTIN11, SEPTIN2, SEPTIN4, SEPTIN5, SEPTIN8, SEPTIN9, SERAC1, SERBP1, SERGEF, SERHL2, SERINC3, SERINC4, SERINC5, SERP1, SERPINB1, SERPINB9, SERPINH1,
SERPINI1, SERTAD1, SERTAD2, SERTAD3, SESN1, SESN2, SESN3, SESTD1, SET, SETD1B, SETD2, SETD3, SETD5, SETD6, SETD7, SETD9, SETDB2, SETMAR, SETX, SEZ6, SEZ6L2, SF3A1, SF3A2, SF3B1, SF3B2,
SF3B4, SF3B6, SFMBT2, SFR1, SFRP5, SFSWAP, SFT2D1, SFT2D2, SFT2D3, SFTA2, SFXN1, SFXN2, SFXN4, SFXN5, SGCE, SGK1, SGK3, SGMS1, SGO1, SGO2, SGPL1, SGPP1, SGSM1, SGSM2, SGSM3,
SH2B1, SH2B2, SH2B3, SH2D3A, SH2D3C, SH2D4B, SH2D5, SH2D6, SH2D7, SH3BGR, SH3BGRL2, SH3BP1, SH3BP2, SH3GL1, SH3GLB1, SH3GLB2, SH3KBP1, SH3RF1, SH3TC1, SH3YL1, SHANK3, SHARPIN, SHB, SHC1, SHC2,
SHC4, SHCBP1, SHFL, SHISA8, SHLD2, SHMT1, SHOC2, SHOX2, SHPK, SHROOM1, SIAE, SIAH1, SIAH2, SIDT2, SIGMAR1, SIK2, SIK3, SIL1, SIN3B, SINHCAF, SIPA1, SIPA1L1, SIPA1L3, SIRAL1, SIRT1,
SIRT2, SIRT3, SIRT5, SIRT6, SIRT7, SIVA1, SIX4, SIX5, SKA1, SKA3, SKAP2, SKI, SKIC2, SKIC3, SKIC8, SKIDA1, SKIL, SKP1, SKP2, SLAIN1, SLAIN2, SLBP, SLC10A3, SLC10A4, SLC10A7,
SLC11A2, SLC12A2, SLC12A4, SLC12A5, SLC12A6, SLC12A7, SLC14A1, SLC16A13, SLC16A3, SLC16A6, SLC17A5, SLC17A7, SLC18B1, SLC19A1, SLC19A2, SLC1A4, SLC1A5, SLC20A1, SLC20A2, SLC22A15, SLC22A23, SLC22A31, SLC22A4, SLC22A5, SLC23A1,
SLC24A1, SLC25A1, SLC25A10, SLC25A11, SLC25A12, SLC25A13, SLC25A15, SLC25A16, SLC25A19, SLC25A20, SLC25A22, SLC25A25, SLC25A27, SLC25A28, SLC25A29, SLC25A3, SLC25A30, SLC25A32, SLC25A33, SLC25A34, SLC25A35, SLC25A36, SLC25A37, SLC25A39, SLC25A4,
SLC25A40, SLC25A42, SLC25A43, SLC25A45, SLC25A48, SLC25A5, SLC25A51, SLC25A6, SLC26A1, SLC26A2, SLC26A6, SLC26A8, SLC27A1, SLC27A2, SLC27A4, SLC27A5, SLC29A1, SLC29A2, SLC29A3, SLC2A13, SLC2A4, SLC2A4RG, SLC2A6, SLC30A1, SLC30A4,
SLC30A5, SLC30A6, SLC30A7, SLC31A1, SLC31A2, SLC33A1, SLC33A2, SLC35A3, SLC35A4, SLC35B1, SLC35B3, SLC35B4, SLC35C1, SLC35D1, SLC35D2, SLC35D3, SLC35D4, SLC35E1, SLC35E2A, SLC35E2B, SLC35E3, SLC35E4, SLC35F2, SLC35F3, SLC35F5,
SLC35F6, SLC35G1, SLC35H1, SLC36A4, SLC37A3, SLC38A10, SLC38A12, SLC38A2, SLC38A8, SLC38A9, SLC39A1, SLC39A11, SLC39A13, SLC39A14, SLC39A3, SLC39A4, SLC39A6, SLC39A7, SLC39A8, SLC39A9, SLC3A2, SLC40A1, SLC41A3, SLC43A1, SLC43A2,
SLC43A3, SLC44A1, SLC45A3, SLC45A4, SLC46A1, SLC46A3, SLC49A4, SLC4A2, SLC4A7, SLC4A8, SLC50A1, SLC52A2, SLC5A3, SLC5A6, SLC60A2, SLC61A1, SLC66A1, SLC66A2, SLC67A2, SLC68A1, SLC6A19, SLC6A6, SLC6A8, SLC6A9, SLC71A1,
SLC71A2, SLC75A1, SLC7A1, SLC7A5, SLC7A6, SLC7A6OS, SLC7A7, SLC8A2, SLC8B1, SLC9A1, SLC9A2, SLC9A5, SLC9A6, SLC9A8, SLC9B1, SLC9D1, SLCO3A1, SLCO4A1, SLF2, SLK, SLTM, SLU7, SLX4, SLX4IP, SLX9,
SMAD2, SMAD4, SMAD5, SMAD6, SMAD7, SMAP1, SMAP2, SMARCA1, SMARCA2, SMARCA4, SMARCAD1, SMARCB1, SMARCC1, SMARCC2, SMARCD1, SMARCD2, SMARCD3, SMC1A, SMC3, SMC4, SMC5, SMC6, SMCHD1, SMCO4, SMCR8,
SMDT1, SMG1, SMG5, SMG6, SMG7, SMG9, SMIM1, SMIM10, SMIM10L1, SMIM10L2A, SMIM10L2B, SMIM12, SMIM13, SMIM14, SMIM15, SMIM19, SMIM20, SMIM29, SMIM7, SMIM8, SMNDC1, SMO, SMOX, SMPD1, SMPD2,
SMPD3, SMPD4, SMS, SMU1, SMURF1, SMURF2, SMYD2, SMYD3, SMYD5, SNAI1, SNAI3, SNAP23, SNAP29, SNAP47, SNAPC1, SNAPC2, SNAPC3, SNAPC4, SNAPC5, SNAPIN, SNCA, SND1, SNED1, SNF8, SNPH,
SNRK, SNRNP200, SNRNP40, SNRNP48, SNRNP70, SNRPA1, SNRPD1, SNRPD2, SNRPD3, SNRPE, SNRPG, SNTB2, SNTG2, SNU13, SNUPN, SNX10, SNX11, SNX12, SNX13, SNX14, SNX15, SNX17, SNX18, SNX19, SNX2,
SNX21, SNX22, SNX24, SNX25, SNX27, SNX29, SNX3, SNX30, SNX33, SNX4, SNX5, SNX6, SNX8, SOAT1, SOCS1, SOCS2, SOCS3, SOCS4, SOCS5, SOCS6, SOCS7, SOD1, SOD2, SOHLH2, SON,
SORBS1, SORCS3, SORD, SORT1, SOS1, SOS2, SOWAHD, SOX12, SOX18, SOX6, SOX7, SP1, SP3, SP4, SP5, SP6, SP8, SP9, SPA17, SPACA6, SPACA9, SPACDR, SPAG1, SPAG16, SPAG17,
SPAG4, SPAG5, SPAG7, SPAG9, SPAST, SPATA1, SPATA20, SPATA24, SPATA2L, SPATA32, SPATA33, SPATA4, SPATA6, SPATS2, SPC24, SPCS2, SPCS3, SPDYC, SPECC1, SPECC1L, SPEN, SPESP1, SPG11, SPG7, SPHK1,
SPHK2, SPI1, SPICE1, SPIDR, SPIN1, SPIN2B, SPIN3, SPIN4, SPINDOC, SPINK4, SPINT1, SPIRE2, SPMAP2, SPMIP4, SPMIP8, SPNS1, SPNS2, SPOCD1, SPOP, SPOPL, SPOUT1, SPPL2A, SPPL2B, SPPL3, SPR,
SPRED1, SPRED2, SPRED3, SPRING, SPRY2, SPRY4, SPRYD3, SPRYD4, SPRYD7, SPSB1, SPSB2, SPTAN1, SPTB, SPTBN1, SPTBN4, SPTLC1, SPTLC2, SPTSSA, SQLE, SQSTM1, SRA1, SRBD1, SRC, SRCAP, SRCIN1,
SRD5A1, SRD5A3, SREBF1, SREBF2, SREK1, SRF, SRGAP1, SRGAP3, SRM, SRP14, SRP54, SRP68, SRP9, SRPRB, SRR, SRRD, SRRM1, SRRM2, SRRM3, SRRM5, SRRT, SRSF11, SRSF2, SRSF3, SRSF4,
SRSF5, SRSF6, SRSF7, SRSF8, SRSF9, SRXN1, SS18L1, SS18L2, SSB, SSBP2, SSBP3, SSBP4, SSC4D, SSH1, SSH2, SSNA1, SSR1, SSR3, SSU72, SSX2IP, ST13, ST20, ST3GAL1, ST3GAL2, ST3GAL4,
ST3GAL5, ST6GAL1, ST6GALNAC3, ST6GALNAC4, ST6GALNAC6, ST7, ST7L, ST8SIA6, STAB1, STAG1, STAG2, STAG3, STAM, STAM2, STAMBP, STAP2, STARD10, STARD3, STARD3NL, STARD4, STARD5, STARD6, STARD7, STARD8, STARD9,
STAT1, STAT2, STAT3, STAT5A, STAT5B, STAU1, STAU2, STC2, STEAP1, STEAP3, STIL, STIM1, STIM2, STIMATE, STIMATE-MUSTN1, STIP1, STK10, STK11, STK11IP, STK16, STK17A, STK17B, STK24, STK26, STK3,
STK32B, STK32C, STK38, STK38L, STK4, STK40, STKLD1, STMN1, STMN3, STMP1, STN1, STOM, STOML2, STON2, STOX1, STPG1, STRADA, STRBP, STRIP1, STRIP2, STRN, STRN3, STRN4, STT3B, STUB1,
STX10, STX11, STX12, STX16, STX16-NPEPL1, STX17, STX18, STX1A, STX2, STX3, STX4, STX5, STX6, STX8, STXBP1, STXBP3, STXBP4, STXBP5, STYX, STYXL1, SUB1, SUCLA2, SUCLG2, SUDS3, SUFU,
SUGCT, SUGP1, SUGT1, SUMF1, SUMF2, SUMO2, SUN1, SUN2, SUPT16H, SUPT20H, SUPT3H, SUPT4H1, SUPT5H, SUPV3L1, SURF1, SURF2, SURF4, SURF6, SUSD1, SUSD3, SUSD4, SUSD6, SUV39H1, SUV39H2, SVBP,
SVIP, SVOP, SWSAP1, SYAP1, SYBU, SYCE2, SYCE3, SYCN, SYCP2, SYDE2, SYF2, SYK, SYMPK, SYN1, SYN2, SYNC, SYNCRIP, SYNE2, SYNGAP1, SYNGR1, SYNGR2, SYNGR3, SYNGR4, SYNJ1, SYNJ2,
SYNRG, SYP, SYPL1, SYPL2, SYS1-DBNDD2, SYT10, SYT17, SYT5, SYT7, SYT8, SYTL1, SYTL2, SYVN1, SZRD1, SZT2, TAB1, TAB2, TAB3, TACC3, TACO1, TADA1, TADA3, TAF1, TAF10, TAF11,
TAF12, TAF15, TAF1B, TAF1C, TAF1D, TAF2, TAF3, TAF4, TAF4B, TAF5L, TAF6, TAF6L, TAF7, TAF8, TAF9, TAF9B, TAFA2, TAFAZZIN, TAGLN2, TAL1, TALDO1, TAMM41, TANC1, TANGO2, TANGO6,
TAOK1, TAOK2, TAOK3, TAP1, TAP2, TAPBP, TARBP1, TARBP2, TARDBP, TARS1, TAS1R1, TAS1R3, TAS2R14, TASOR, TASOR2, TATDN1, TATDN3, TAX1BP3, TBC1D10B, TBC1D13, TBC1D14, TBC1D16, TBC1D17, TBC1D19, TBC1D2,
TBC1D20, TBC1D22B, TBC1D23, TBC1D24, TBC1D25, TBC1D2B, TBC1D30, TBC1D31, TBC1D4, TBC1D5, TBC1D7, TBC1D8, TBC1D9B, TBCC, TBCCD1, TBCD, TBCE, TBCEL, TBKBP1, TBL1X, TBL1XR1, TBL2, TBL3, TBP, TBPL1,
TBR1, TBX1, TBX18, TBX20, TBX3, TBX6, TBXA2R, TBXAS1, TCAF1, TCAF2C, TCAIM, TCAP, TCEA1, TCEANC, TCEANC2, TCF12, TCF15, TCF19, TCF25, TCF3, TCF4, TCF7, TCF7L1, TCF7L2, TCFL5,
TCHP, TCIRG1, TCOF1, TCP1, TCP11L1, TCP11L2, TCTA, TCTN1, TCTN2, TCTN3, TDH, TDP1, TDP2, TDRD3, TDRD7, TDRKH, TEAD1, TEAD2, TEAD3, TEAD4, TEC, TECPR1, TECPR2, TEDC1, TEDC2,
TEF, TEFM, TEKT3, TEKTIP1, TEN1, TENT4A, TENT4B, TENT5A, TENT5B, TENT5C, TEP1, TERF1, TERF2, TERF2IP, TES, TESC, TESK1, TESK2, TESMIN, TET1, TET2, TET3, TEX10, TEX14, TEX15,
TEX19, TEX22, TEX261, TEX38, TEX9, TFAM, TFAP2A, TFAP4, TFB1M, TFB2M, TFCP2L1, TFDP1, TFDP2, TFG, TFR2, TFRC, TGDS, TGFB1, TGFBR1, TGFBR3L, TGFBRAP1, TGIF1, TGIF2, TGIF2-RAB5IF, TGM2,
TGOLN2, TGS1, THADA, THAP1, THAP12, THAP5, THAP7, THAP8, THBS3, THEM4, THEM6, THNSL1, THOC1, THOC3, THOC6, THOP1, THRAP3, THSD8, THUMPD2, THYN1, TIAL1, TICAM1, TICAM2, TICRR, TIFA,
TIGAR, TIGD1, TIGD2, TIGD3, TIGD4, TIGD5, TIGD6, TIGD7, TIMCC, TIMELESS, TIMM10B, TIMM13, TIMM17A, TIMM21, TIMM22, TIMM44, TIMMDC1, TIMP1, TINCR, TINF2, TIPARP, TIPE1, TIPIN, TIPRL, TIRAP,
TJAP1, TJP1, TJP2, TJP3, TK1, TK2, TKFC, TLCD1, TLCD2, TLCD3A, TLCD3B, TLCD4, TLCD4-RWDD3, TLCD5, TLE3, TLE6, TLK1, TLK2, TLL2, TLN1, TLN2, TLNRD1, TLR5, TM2D1, TM2D2,
TM2D3, TM6SF1, TM7SF2, TM7SF3, TM9SF1, TM9SF3, TMA16, TMBIM1, TMBIM4, TMBIM6, TMC4, TMC6, TMC7, TMC8, TMCC1, TMCC2, TMCO1, TMCO4, TMCO6, TMED10, TMED2, TMED4, TMED5, TMED7, TMED8,
TMED9, TMEM106B, TMEM106C, TMEM11, TMEM116, TMEM117, TMEM120A, TMEM120B, TMEM123, TMEM126A, TMEM127, TMEM128, TMEM129, TMEM131, TMEM131L, TMEM132A, TMEM132B, TMEM134, TMEM135, TMEM141, TMEM143, TMEM144, TMEM145, TMEM147, TMEM14A,
TMEM14B, TMEM14C, TMEM150A, TMEM158, TMEM161B, TMEM164, TMEM165, TMEM168, TMEM169, TMEM170A, TMEM170B, TMEM175, TMEM177, TMEM179, TMEM179B, TMEM181, TMEM182, TMEM184B, TMEM185B, TMEM186, TMEM187, TMEM198, TMEM200A, TMEM200B, TMEM201,
TMEM203, TMEM208, TMEM214, TMEM216, TMEM217, TMEM219, TMEM221, TMEM222, TMEM223, TMEM230, TMEM231, TMEM232, TMEM237, TMEM242, TMEM243, TMEM245, TMEM247, TMEM248, TMEM25, TMEM250, TMEM255B, TMEM256, TMEM256-PLSCR3, TMEM259, TMEM263,
TMEM266, TMEM267, TMEM268, TMEM33, TMEM35B, TMEM37, TMEM38A, TMEM38B, TMEM39A, TMEM39B, TMEM41A, TMEM41B, TMEM43, TMEM44, TMEM45A, TMEM50A, TMEM50B, TMEM51, TMEM52, TMEM53, TMEM54, TMEM59, TMEM60, TMEM62, TMEM63A,
TMEM63B, TMEM64, TMEM65, TMEM68, TMEM69, TMEM70, TMEM79, TMEM80, TMEM86A, TMEM86B, TMEM87B, TMEM9, TMEM91, TMEM97, TMIE, TMOD1, TMOD2, TMPO, TMPPE, TMSB10, TMSB4X, TMTC4, TMUB1, TMUB2, TMX4,
TNFAIP1, TNFAIP2, TNFAIP3, TNFAIP8, TNFRSF10B, TNFRSF12A, TNFRSF18, TNFRSF19, TNFRSF1A, TNFRSF1B, TNFRSF21, TNFRSF25, TNFRSF6B, TNFRSF8, TNFSF12, TNFSF9, TNIK, TNIP2, TNK1, TNK2, TNKS, TNKS2, TNNC1, TNNC2, TNNI3,
TNNI3K, TNPO1, TNRC18, TNRC6A, TNRC6B, TNRC6C, TNS2, TOB2, TOE1, TOLLIP, TOM1, TOM1L1, TOMM20, TOMM20L, TOMM22, TOMM34, TOMM5, TOMM6, TONSL, TOP1, TOP2B, TOP3A, TOP3B, TOP6BL, TOR1A,
TOR1AIP2, TOR1B, TOR2A, TOR4A, TOX, TP53BP1, TP53BP2, TP53INP1, TP53INP2, TP53RK, TP73, TPCN2, TPD52, TPD52L1, TPD52L2, TPGS1, TPGS2, TPK1, TPM1, TPM3, TPM4, TPMT, TPP2, TPR, TPRA1,
TPRG1L, TPRKB, TPRN, TPSG1, TPST1, TPT1, TRA2A, TRA2B, TRABD, TRABD2B, TRADD, TRAF3, TRAF4, TRAF6, TRAF7, TRAFD1, TRAIP, TRAK1, TRAK2, TRAM1, TRAM2, TRAP1, TRAPPC1, TRAPPC10, TRAPPC11,
TRAPPC12, TRAPPC14, TRAPPC2, TRAPPC2B, TRAPPC3, TRAPPC5, TRAPPC6A, TRAPPC9, TRERF1, TREX1, TRIAP1, TRIB1, TRIB2, TRIB3, TRIM11, TRIM14, TRIM24, TRIM25, TRIM27, TRIM28, TRIM3, TRIM32, TRIM33, TRIM36, TRIM37,
TRIM39, TRIM4, TRIM44, TRIM45, TRIM47, TRIM52, TRIM58, TRIM59, TRIM62, TRIM65, TRIM66, TRIM67, TRIM68, TRIM7, TRIM8, TRIO, TRIOBP, TRIP10, TRIP11, TRIP13, TRIP4, TRIP6, TRIR, TRMO, TRMT1,
TRMT112, TRMT1L, TRMT2A, TRMT44, TRMT6, TRMT61B, TRMU, TRNAU1AP, TRNP1, TRNT1, TROAP, TRPA1, TRPC1, TRPC4AP, TRPM4, TRPM7, TRPT1, TRUB2, TSC1, TSC22D1, TSC22D2, TSC22D4, TSEN15, TSEN2, TSEN34,
TSEN54, TSFM, TSGA10, TSHR, TSHZ1, TSHZ3, TSKU, TSLIG1, TSLIG3A, TSLIG3B, TSLIG3C, TSN, TSNARE1, TSNAX, TSNAX-DISC1, TSNAXIP1, TSPAN10, TSPAN12, TSPAN13, TSPAN14, TSPAN15, TSPAN17, TSPAN31, TSPAN32, TSPAN4,
TSPAN7, TSPAN9, TSPOAP1, TSPYL2, TSR1, TSR3, TSSC4, TSSK3, TST, TSTD2, TSTD3P, TTC13, TTC16, TTC17, TTC19, TTC21A, TTC21B, TTC23, TTC3, TTC31, TTC32, TTC33, TTC38, TTC39A, TTC39B,
TTC39C, TTC4, TTC7A, TTC7B, TTC9B, TTC9C, TTF2, TTI1, TTK, TTL, TTLL1, TTLL10, TTLL11, TTLL12, TTLL13, TTLL4, TTLL7, TTLL9, TTPAL, TTYH1, TUBA1B, TUBA1C, TUBA4A, TUBB, TUBB2A,
TUBB3, TUBB4B, TUBB8, TUBG1, TUBGCP3, TUBGCP4, TUBGCP5, TUBGCP6, TUFM, TUFT1, TULP3, TULP4, TUSC2, TUSC3, TUT4, TUT7, TVP23B, TWF1, TWF2, TWSG1, TXLNA, TXN, TXNDC11, TXNDC12, TXNDC15,
TXNDC16, TXNDC17, TXNDC5, TXNDC9, TXNIP, TXNL1, TXNL4A, TXNRD1, TXNRD2, TXNRD3, TYMP, TYMS, TYRO3, TYROBP, TYW5, TZMP1, U2AF1L4, U2AF2, U2SURP, UAP1, UAP1L1, UBA1, UBA2, UBA52, UBA6,
UBAC1, UBAC2, UBALD1, UBALD2, UBAP2, UBAP2L, UBASH3A, UBB, UBC, UBE2A, UBE2D1, UBE2D2, UBE2D3, UBE2D4, UBE2E1, UBE2E2, UBE2E3, UBE2F, UBE2F-SCLY, UBE2G1, UBE2G2, UBE2H, UBE2I, UBE2J1, UBE2J2,
UBE2K, UBE2L3, UBE2L6, UBE2M, UBE2N, UBE2O, UBE2Q1, UBE2Q2, UBE2R2, UBE2S, UBE2V2, UBE2W, UBE2Z, UBE3A, UBE3B, UBE3C, UBE3D, UBE4A, UBE4B, UBFD1, UBIAD1, UBL4A, UBL5, UBL7, UBN1,
UBOX5, UBP1, UBQLN2, UBQLN4, UBR1, UBR3, UBR4, UBR5, UBTD1, UBTD2, UBTF, UBXN10, UBXN2A, UBXN2B, UBXN4, UBXN6, UBXN7, UCHL5, UCK1, UCK2, UCKL1, UCP2, UEVLD, UFD1, UFL1,
UFSP1, UFSP2, UGCG, UGDH, UGGT2, UGP2, UHRF2, UIMC1, ULBP1, ULBP2, ULK1, ULK3, UMAD1, UNC119, UNC13A, UNC13B, UNC13D, UNC45A, UNC50, UNC5A, UNC5B, UNC79, UNKL, UPF1, UPF3A,
UPF3B, UPP1, UPP2, UQCC3, UQCC4, UQCC5, UQCC6, UQCRC1, UQCRH, UQCRQ, URB1, URB2, URGCP, URGCP-MRPS24, URI1, URM1, UROD, UROS, USF1, USF2, USH1G, USHBP1, USO1, USP1, USP10,
USP11, USP12, USP14, USP15, USP19, USP2, USP20, USP21, USP22, USP24, USP25, USP27X, USP28, USP3, USP30, USP31, USP32, USP33, USP34, USP35, USP37, USP38, USP39, USP4, USP40,
USP42, USP46, USP47, USP49, USP53, USP6NL, USP7, USP8, USP9X, USPL1, UTP18, UTP23, UTP3, UTRN, UTS2B, UVRAG, UVSSA, UXS1, VAC14, VAMP1, VAMP2, VAMP4, VAMP7, VAMP8, VANGL1,
VANGL2, VAPA, VAPB, VARS1, VARS2, VASH1, VASN, VASP, VAT1, VAV1, VAV2, VBP1, VCF1, VCL, VCPKMT, VDAC1, VDAC2, VEGFA, VEGFB, VEZF1, VEZT, VGF, VHL, VILL, VIM,
VIRMA, VKORC1L1, VLDLR, VMA12, VMA22, VMAC, VMP1, VPS11, VPS13A, VPS13B, VPS13C, VPS13D, VPS16, VPS18, VPS26A, VPS26B, VPS26C, VPS28, VPS29, VPS33A, VPS35L, VPS36, VPS37A, VPS37B, VPS37C,
VPS37D, VPS39, VPS4A, VPS51, VPS53, VPS54, VPS72, VPS8, VPS9D1, VRK1, VRK2, VRTN, VSIG10, VSIG10L, VSIR, VSNL1, VTA1, VTI1B, VWA1, VWA5B2, VWA7, VWA8, VWDE, WAC, WAPL,
WARS1, WARS2, WAS, WASF1, WASF2, WASF3, WASHC2A, WASHC2C, WASHC5, WASL, WBP4, WDFY1, WDFY2, WDFY3, WDHD1, WDR1, WDR12, WDR13, WDR18, WDR19, WDR24, WDR25, WDR26, WDR27, WDR31,
WDR33, WDR35, WDR37, WDR38, WDR41, WDR43, WDR44, WDR45, WDR45B, WDR47, WDR5, WDR53, WDR54, WDR6, WDR62, WDR70, WDR73, WDR76, WDR81, WDR83, WDR87, WDR89, WDR90, WDR91, WDSUB1,
WDTC1, WEE1, WFDC3, WFIKKN1, WHAMM, WHR1, WHRN, WIPF3, WIPI1, WIPI2, WIZ, WNK1, WNK2, WNK4, WNT3, WNT9A, WRAP53, WRN, WRNIP1, WSB1, WSB2, WSCD2, WT1, WTAP, WWC2,
WWC3, WWOX, WWP1, WWP2, XBP1, XIAP, XK, XKR8, XKR9, XPA, XPNPEP1, XPNPEP3, XPO1, XPO4, XPO5, XPO6, XPO7, XPOT, XRCC1, XRCC2, XRCC3, XRCC6, XRN1, XRN2, XRRA1,
XTBD1, XXYLT1, XYLB, XYLT2, YAE1, YAF2, YARS1, YBEY, YBX1, YBX2, YBX3, YDJC, YEATS2, YEATS4, YES1, YIF1A, YIF1B, YIPF1, YIPF2, YIPF3, YIPF4, YIPF6, YIPF7, YJEFN3, YJU2,
YKT6, YLPM1, YME1L1, YOD1, YPEL1, YPEL2, YPEL3, YPEL4, YPEL5, YRDC, YTHDC1, YTHDC2, YTHDF1, YTHDF2, YTHDF3, YWHAB, YWHAE, YWHAG, YWHAH, YWHAQ, YWHAZ, YY1, YY1AP1, ZAR1L, ZBED11,
ZBED4, ZBED5, ZBED8, ZBED8L, ZBTB1, ZBTB12, ZBTB14, ZBTB17, ZBTB18, ZBTB2, ZBTB20, ZBTB21, ZBTB24, ZBTB25, ZBTB26, ZBTB32, ZBTB33, ZBTB34, ZBTB35, ZBTB37, ZBTB38, ZBTB39, ZBTB4, ZBTB40, ZBTB41,
ZBTB42, ZBTB44, ZBTB46, ZBTB48, ZBTB49, ZBTB7A, ZBTB7B, ZBTB7C, ZC2HC1C, ZC3H10, ZC3H11D, ZC3H12A, ZC3H12C, ZC3H15, ZC3H18, ZC3H3, ZC3H4, ZC3H6, ZC3H7A, ZC3H7B, ZC3H8, ZC3HAV1, ZC4H2, ZCCHC12, ZCCHC14,
ZCCHC17, ZCCHC2, ZCCHC24, ZCCHC4, ZCCHC7, ZCCHC8, ZCCHC9, ZCRB1, ZCWPW1, ZCWPW2, ZDHHC1, ZDHHC12, ZDHHC13, ZDHHC14, ZDHHC16, ZDHHC17, ZDHHC18, ZDHHC2, ZDHHC20, ZDHHC21, ZDHHC23, ZDHHC24, ZDHHC3, ZDHHC4, ZDHHC5,
ZDHHC7, ZDHHC8, ZDHHC9, ZEB1, ZEB2, ZER1, ZFAND1, ZFAND2A, ZFAND2B, ZFAND3, ZFAND4, ZFAND5, ZFAND6, ZFAT, ZFHX2, ZFHX4, ZFP1, ZFP14, ZFP30, ZFP36, ZFP36L1, ZFP36L2, ZFP41, ZFP62, ZFP69,
ZFP69B, ZFP90, ZFP91, ZFP91-CNTF, ZFPL1, ZFPM1, ZFPM2, ZFR, ZFTA, ZFTRAF1, ZFX, ZFYVE16, ZFYVE21, ZFYVE27, ZFYVE28, ZFYVE9, ZGPAT, ZGRF1, ZHX1, ZHX1-C8orf76, ZHX2, ZHX3, ZIC2, ZKSCAN1, ZKSCAN2,
ZKSCAN5, ZKSCAN8, ZMAT1, ZMIZ1, ZMIZ2, ZMPSTE24, ZMYM2, ZMYM3, ZMYM4, ZMYM5, ZMYM6, ZMYND11, ZMYND12, ZMYND19, ZNF10, ZNF101, ZNF106, ZNF12, ZNF121, ZNF134, ZNF136, ZNF142, ZNF143, ZNF146, ZNF148,
ZNF16, ZNF160, ZNF174, ZNF177, ZNF18, ZNF180, ZNF181, ZNF184, ZNF185, ZNF195, ZNF197, ZNF200, ZNF202, ZNF207, ZNF212, ZNF213, ZNF217, ZNF219, ZNF227, ZNF23, ZNF236, ZNF239, ZNF248, ZNF25, ZNF250,
ZNF251, ZNF26, ZNF264, ZNF266, ZNF267, ZNF274, ZNF275, ZNF276, ZNF277, ZNF280B, ZNF280C, ZNF280D, ZNF281, ZNF282, ZNF292, ZNF296, ZNF3, ZNF311, ZNF316, ZNF318, ZNF319, ZNF32, ZNF321P, ZNF322, ZNF324,
ZNF324B, ZNF326, ZNF329, ZNF335, ZNF337, ZNF33B, ZNF34, ZNF341, ZNF343, ZNF346, ZNF35, ZNF354A, ZNF354B, ZNF358, ZNF367, ZNF385A, ZNF395, ZNF396, ZNF397, ZNF398, ZNF408, ZNF410, ZNF423, ZNF425, ZNF428,
ZNF436, ZNF438, ZNF441, ZNF445, ZNF446, ZNF449, ZNF467, ZNF471, ZNF473, ZNF48, ZNF485, ZNF487, ZNF488, ZNF496, ZNF497, ZNF500, ZNF501, ZNF502, ZNF507, ZNF510, ZNF511-PRAP1, ZNF512, ZNF513, ZNF514, ZNF517,
ZNF518A, ZNF518B, ZNF524, ZNF526, ZNF527, ZNF529, ZNF544, ZNF549, ZNF554, ZNF555, ZNF557, ZNF558, ZNF561, ZNF567, ZNF569, ZNF57, ZNF575, ZNF576, ZNF580, ZNF581, ZNF584, ZNF589, ZNF592, ZNF593, ZNF594,
ZNF596, ZNF598, ZNF600, ZNF607, ZNF609, ZNF611, ZNF616, ZNF620, ZNF621, ZNF622, ZNF623, ZNF624, ZNF627, ZNF628, ZNF629, ZNF638, ZNF639, ZNF641, ZNF646, ZNF652, ZNF653, ZNF654, ZNF655, ZNF669, ZNF670,
ZNF670-ZNF695, ZNF672, ZNF687, ZNF688, ZNF691, ZNF692, ZNF696, ZNF697, ZNF699, ZNF7, ZNF70, ZNF703, ZNF706, ZNF707, ZNF709, ZNF713, ZNF721, ZNF726, ZNF74, ZNF740, ZNF746, ZNF747, ZNF75A, ZNF75D, ZNF76,
ZNF761, ZNF764, ZNF768, ZNF77, ZNF770, ZNF771, ZNF774, ZNF775, ZNF778, ZNF780A, ZNF783, ZNF784, ZNF785, ZNF786, ZNF787, ZNF788P, ZNF789, ZNF799, ZNF8, ZNF800, ZNF804A, ZNF805, ZNF816, ZNF821, ZNF83,
ZNF837, ZNF839, ZNF84, ZNF843, ZNF845, ZNF846, ZNF852, ZNF862, ZNF865, ZNF891, ZNFX1, ZNHIT1, ZNHIT2, ZNHIT3, ZNRD2, ZNRF1, ZNRF2, ZP3, ZPR1, ZRANB3, ZRSR2, ZSCAN12, ZSCAN18, ZSCAN2, ZSCAN21,
ZSCAN22, ZSCAN25, ZSCAN29, ZSCAN30, ZSCAN31, ZSCAN32, ZSCAN5A, ZSCAN9, ZSWIM4, ZSWIM6, ZSWIM7, ZSWIM8, ZSWIM9, ZW10, ZXDC, ZYG11A, ZYG11B, ZYX, ZZEF1, ZZZ3
